Organism: Pseudomonas aeruginosa PAO1
Source: Gene Ontology annotations
Aspect: molecular function
Evidence codes: IEA electronic annotation

Genes annotated directly (2):
- PA3690 (metal-transporting P-type ATPase): enables, IEA
- PA2435 (cation-transporting P-type ATPase): enables, IEA

GO term: P-type zinc transporter activity
Enables the transfer of a solute or solutes from one side of a membrane to the other according to the reaction: ATP + H2O + Zn2+(in) = ADP + phosphate + Zn2+(out).
Identifier: GO:0016463
Synonyms: ATP phosphohydrolase (Zn2+-exporting); zinc-translocating P-type ATPase activity
Parent terms: is a zinc ion transmembrane transporter activity; is a P-type ion transporter activity; is a ATPase-coupled monoatomic cation transmembrane transporter activity
